Organism: Homo sapiens
Source: Harmonizome dataset GO Biological Process Annotations 2023
Set type: biological process
Association: gene-biological process associations from curated gene annotations
Measurement: association by literature curation

Genes (60):
- PCTP (phosphatidylcholine transfer protein)
- ATP11A (ATPase phospholipid transporting 11A)
- ATP9A (ATPase phospholipid transporting 9A)
- ATP11B (ATPase phospholipid transporting 11B (putative))
- LDLR (low density lipoprotein receptor)
- APOE (apolipoprotein E)
- ABCB1 (ATP binding cassette subfamily B member 1)
- APOA5 (apolipoprotein A5)
- SCARB1 (scavenger receptor class B member 1)
- APOC3 (apolipoprotein C3)
- ABCA1 (ATP binding cassette subfamily A member 1)
- ATP10D (ATPase phospholipid transporting 10D (putative))
- SCARB2 (scavenger receptor class B member 2)
- ATP8B2 (ATPase phospholipid transporting 8B2)
- NPC2 (NPC intracellular cholesterol transporter 2)
- PRELID3B (PRELI domain containing 3B)
- APOC1 (apolipoprotein C1)
- ABCG1 (ATP binding cassette subfamily G member 1)
- ABCA7 (ATP binding cassette subfamily A member 7)
- CPTP (ceramide-1-phosphate transfer protein)
- PRELID1 (PRELI domain containing 1)
- CDC50B (cell division cycle 50 P4-ATPase accessory subunit B)
- TIPE3 (TNF alpha induced protein 8 like 3)
- TRIAP1 (TP53 regulated inhibitor of apoptosis 1)
- MFSD2A (MFSD2 lysolipid transporter A, lysophospholipid)
- ABCC1 (ATP binding cassette subfamily C member 1 (ABCC1 blood group))
- PRELID2 (PRELI domain containing 2)
- ATP8A2 (ATPase phospholipid transporting 8A2)
- ABCB4 (ATP binding cassette subfamily B member 4)
- ATP8B3 (ATPase phospholipid transporting 8B3)
- APOA1 (apolipoprotein A1)
- APOA2 (apolipoprotein A2)
- OSBPL8 (oxysterol binding protein like 8)
- PITPNM1 (phosphatidylinositol transfer protein membrane associated 1)
- PITPNC1 (phosphatidylinositol transfer protein cytoplasmic 1)
- ATP8B1 (ATPase phospholipid transporting 8B1)
- PLA2G10 (phospholipase A2 group X)
- OSBPL5 (oxysterol binding protein like 5)
- ATP10A (ATPase phospholipid transporting 10A (putative))
- ATP9B (ATPase phospholipid transporting 9B)
- SCP2 (sterol carrier protein 2)
- ATP8B4 (ATPase phospholipid transporting 8B4 (putative))
- PITPNB (phosphatidylinositol transfer protein beta)
- PLTP (phospholipid transfer protein)
- ABCA3 (ATP binding cassette subfamily A member 3)
- ATP10B (ATPase phospholipid transporting 10B (putative))
- ATP11C (ATPase phospholipid transporting 11C (ATP11C blood group))
- PITPNA (phosphatidylinositol transfer protein alpha)
- SLC66A2 (solute carrier family 66 member 2)
- ATP8A1 (ATPase phospholipid transporting 8A1)
- VAPA (VAMP associated protein A)
- ABCA4 (ATP binding cassette subfamily A member 4)
- OSBP (oxysterol binding protein)
- CDC50A (cell division cycle 50 P4-ATPase accessory subunit A)
- PRELID3A (PRELI domain containing 3A)
- MTTP (microsomal triglyceride transfer protein)
- OSBPL2 (oxysterol binding protein like 2)
- APOA4 (apolipoprotein A4)
- ABCA12 (ATP binding cassette subfamily A member 12)
- APOC2 (apolipoprotein C2)

Gene set: phospholipid transport
The directed movement of phospholipids into, out of or within a cell, or between cells, by means of some agent such as a transporter or pore. Phospholipids are any lipids containing phosphoric acid as a mono- or diester. (Gene Ontology, GO_0015914)
Link: http://amigo.geneontology.org/amigo/term/GO_0015914
